Disease: Multiple endocrine neoplasia type 4
Species: Homo sapiens
Database: Orphanet rare diseases and associated genes
Description: Multiple endocrine neoplasia type 4 (MEN4) is a very rare form of MEN, an inherited cancer syndrome, characterized by parathyroid and anterior pituitary tumors, possibly associated with adrenal, renal, and reproductive organ tumors.
Identifier: ORPHA:276152
Parent terms: is a Multiple endocrine neoplasia

Associated genes (1):
- CDKN1B (cyclin dependent kinase inhibitor 1B): disease-causing germline mutation(s) (loss of function), PMID:25416039
